Organism: Homo sapiens
Source: Harmonizome dataset HMDB Metabolites of Enzymes
Set type: metabolite
Association: protein-metabolite associations by manual literature curation
Measurement: association by literature curation

Genes (34):
LPL, PNPLA3, MOGAT3, APOA5, LIPC, APOC3, MTTP, MOGAT1, MGLL, PNLIPRP1, LIPG, CETP, PNPLA4, CES1, CPT1B, MOGAT2, SLC27A1, DGAT1, LIPA, CEL, P4HB, CD36, APOB, APOE, LIPE,
DGAT2, APOA1, PLB1, LIPF, APOA4, CPT1A, PNLIP, PNLIPRP2, CPT2

Gene set: TG(20:3(5Z,8Z,11Z)/14:0/20:2n6)
Link: http://www.hmdb.ca/metabolites/HMDB50874
